Obp19a
Drosophila melanogaster, FlyEnrichr library GO Biological Process 2018

Set type: genes annotated to a Gene Ontology biological process

Genes (90):
- Gr22e (Gustatory receptor 22e)
- meru (meru)
- Gr23a (Gustatory receptor 23a)
- CheB42c (Chemosensory protein B 42c)
- CheB98a (Chemosensory protein A 98a)
- CAP (CAP)
- Gr36c (Gustatory receptor 36c)
- nompC (no mechanoreceptor potential C)
- CG13074 (uncharacterized protein)
- dpr6 (defective proboscis extension response 6)
- Gr93a (Gustatory receptor 93a)
- CG14252 (uncharacterized protein)
- Gr22f (Gustatory receptor 22f)
- CG13243 (uncharacterized protein)
- CG16775 (uncharacterized protein)
- CG13047 (uncharacterized protein)
- dpr8 (defective proboscis extension response 8)
- CG5611 (uncharacterized protein)
- dpr10 (defective proboscis extension response 10)
- Gr59b (Gustatory receptor 59b)
- Gr22a (Gustatory receptor 22a)
- CheA56a (Chemosensory protein A 56a)
- CG15254 (uncharacterized protein)
- Gr93c (Gustatory receptor 93c)
- Gr94a (Gustatory receptor 94a)
- CheB42b (Chemosensory protein B 42b)
- dpr15 (defective proboscis extension response 15)
- dpr13 (defective proboscis extension response 13)
- dpr18 (defective proboscis extension response 18)
- dpr17 (defective proboscis extension response 17)
- Gr59f (Gustatory receptor 59f)
- Gr47b (Gustatory receptor 47b)
- CG8008 (uncharacterized protein)
- CheA75a (Chemosensory protein A 75a)
- CheB53b (Chemosensory protein B 53b)
- Obp73a (Odorant-binding protein 73a)
- Gr59c (Gustatory receptor 59c)
- dpr16 (defective proboscis extension response 16)
- CG31267 (uncharacterized protein)
- dpr12 (defective proboscis extension response 12)
- Gr10b (Gustatory receptor 10b)
- Gr39b (Gustatory receptor 39b)
- Gr9a (Gustatory receptor 9a)
- Gr59a (Gustatory receptor 59a)
- Gr8a (Gustatory receptor 8a)
- dpr2 (defective proboscis extension response 2)
- CG30384 (uncharacterized protein)
- CG14160 (uncharacterized protein)
- Gr93b (Gustatory receptor 93b)
- Gr59d (Gustatory receptor 59d)
- CheA46a (Chemosensory protein A 46a)
- Obp83cd (Odorant-binding protein 83cd)
- Obp83ef (Odorant-binding protein 83ef)
- dpr14 (defective proboscis extension response 14)
- Dora (Dorado)
- dpr19 (defective proboscis extension response 19)
- Gr58a (Gustatory receptor 58a)
- Gr22d (Gustatory receptor 22d)
- CG17650 (uncharacterized protein)
- Sr-CIII (Scavenger receptor class C, type III)
- dpr3 (defective proboscis extension response 3)
- CG9231 (uncharacterized protein)
- Gr59e (Gustatory receptor 59e)
- Obp18a (Odorant-binding protein 18a)
- Gr93d (Gustatory receptor 93d)
- nompA (no mechanoreceptor potential A)
- Gr58b (Gustatory receptor 58b)
- Gr22c (Gustatory receptor 22c)
- CheB42a (Chemosensory protein B 42a)
- dpr5 (defective proboscis extension response 5)
- Gr39a (Gustatory receptor 39a)
- dpr4 (defective proboscis extension response 4)
- dpr20 (defective proboscis extension response 20)
- dpr9 (defective proboscis extension response 9)
- Gr36a (Gustatory receptor 36a)
- CheA87a (Chemosensory protein A 87a)
- CG31908 (uncharacterized protein)
- dpr7 (defective proboscis extension response 7)
- Gr36b (Gustatory receptor 36b)
- CG13069 (uncharacterized protein)
- Gr92a (Gustatory receptor 92a)
- CheB53a (Chemosensory protein B 53a)
- dpr11 (defective proboscis extension response 11)
- witty (without maturity)
- Gr22b (Gustatory receptor 22b)
- CG7800 (uncharacterized protein)
- Gr10a (Gustatory receptor 10a)
- CG7856 (uncharacterized protein)
- lush (lush)
- Obp84a (Odorant-binding protein 84a)
